GO term: cytosolic tRNA wobble base thiouridylase complex
Species: Rattus norvegicus
Database: Gene Ontology annotations
Description: A complex of two proteins involved in the thiolation of uridine 34 (U34) of tRNAs decoding two-family box triplets.
Identifier: GO:0002144
Parent terms: is a intracellular protein-containing complex; is a sulfurtransferase complex
Aspect: cellular component
Evidence codes: IBA biological aspect of ancestor

Genes annotated directly (1):
- Ctu1 (cytosolic thiouridylase subunit 1): part of, IBA
